Organism: Danio rerio
Source: Alliance of Genome Resources disease annotations
Evidence codes: IEA electronic annotation

Associated genes (7):
- auts2a (activator of transcription and developmental regulator AUTS2 a): implicated via orthology, IEA based on Auts2 (Mmu)
- auts2b (activator of transcription and developmental regulator AUTS2 b): implicated via orthology, IEA based on Auts2 (Mmu)
- mbd5 (methyl-CpG binding domain protein 5): implicated via orthology, IEA based on Mbd5 (Mmu)
- ppfia3 (PTPRF interacting protein alpha 3): implicated via orthology, IEA based on PPFIA3 (Hsa)
- ppp2r5ca (protein phosphatase 2, regulatory subunit B', gamma a): implicated via orthology, IEA based on PPP2R5C (Hsa)
- ppp2r5cb (protein phosphatase 2, regulatory subunit B', gamma b): implicated via orthology, IEA based on PPP2R5C (Hsa)
- zbtb18 (zinc finger and BTB domain containing 18): implicated via orthology, IEA based on Zbtb18 (Mmu)

Further genes annotated to more specific terms (199):
adnpa adnpb ahdc1 ap2m1a ap2m1b arid1aa arid1ab arid1b arid2 ash1l atp2b1a atp2b1b atxn7l3a atxn7l3b bicra bptf cacna1c cacng2a cacng2b camk2a camk2b1 camk2g1 camk2g2 cdh15 cert1a
cert1b chd1 chd3 chd4a chd4b cica cicb cltca cltcb ctcf ctnnb1 ctnnb2 cul3a cul3b deaf1 dhx30 dhx9 dip2ba dip2bb dlg4b dpf2 dpf2l dpp6a dpp6b dyrk1aa
dyrk1ab eef1a2 fbxo11a fbxo11b fbxw7 fem1b frmd3 frmd5b gatad2b gnb1a gnb1b gria1a gria1b grin1a grin1b grin2ba grin2bb h3-3a h3c13a h3f3b.1 h3f3c h3f3d hist2h3c hivep2a hivep2b
hnrnpca hnrnpcb ints6 ints6l kansl1a kansl1b kat6a kcnk3a kcnk3b kcnq5a kcnq5b kdm2ba kdm2bb kdm4b kif1aa kif1ab klhl20 kmt2ba kmt2bb kmt5b lman2la lman2lb lrrc7 mark2a mark2b
med13a med13b mef2ca mef2cb myt1la myt1lb naa15a naa15b nfe2l2a nfe2l2b nus1 pacs1a phf10 pip5k1ca pip5k1cb pogza pogzb ppp2r1bb ppp2r5d psmc3 psmc5 pum1 puraa purab rab11ba
rab11bb rac1a rac1b rac2 rac3a rac3b rfx7a rnf2 seta setb setbp1 setd1a setd1ba setd1bb setd2 setd5 si:ch1073-153i20.2 si:ch1073-429i10.3 si:ch211-113a14.27 si:ch211-168d23.3 si:ch73-36p18.2 si:dkey-108k21.25 si:dkey-178k16.1 si:dkey-261m9.8 sin3aa
sin3ab smarca4a smarcb1a smarcb1b smarcc1b smarcc2 smarcd1 smarcd3a smarcd3b smarce1 sox11a sox11b sox4a sox4b srrm2 srsf1a srsf1b stag1a stag1b supt16h syngap1a syngap1b taf4 tanc1b tanc2a
tanc2b tbl1xr1a tbl1xr1b tlk2 tnpo1 tnpo2a tnpo2b tra2b trioa triob trip12 u2af2a u2af2b ubr5 unc13a ywhabl ywhaz yy1a yy1b zgc:162611 zgc:173552 zmynd11 znf292a znf292b

Disease: autosomal dominant intellectual developmental disorder
A intellectual disability characterized by an autosomal dominant inheritance pattern.
Identifier: DOID:0060307
Synonyms: autosomal dominant intellectual disability; autosomal dominant mental retardation; autosomal dominant non-syndromic intellectual disability; autosomal dominant non-syndromic mental retardation
Parent terms: is a autosomal dominant disease; is a intellectual disability
Child terms with annotated genes: Koolen de Vries syndrome (2); Bryant-Li-Bhoj neurodevelopmental syndrome (14); developmental delay, dysmorphic facies, and brain anomalies (2); autosomal dominant intellectual developmental disorder 57 (1); autosomal dominant intellectual developmental disorder 58 (2); autosomal dominant intellectual developmental disorder 59 (2); autosomal dominant intellectual developmental disorder 61 (2); autosomal dominant intellectual developmental disorder 62 (1); autosomal dominant intellectual developmental disorder 63 with macrocephaly (2); autosomal dominant intellectual developmental disorder 64 (2); autosomal dominant intellectual developmental disorder 65 (1); autosomal dominant intellectual developmental disorder 66 (2); autosomal dominant intellectual developmental disorder 67 (2); autosomal dominant intellectual developmental disorder 68 (2); autosomal dominant intellectual developmental disorder 69 (2); autosomal dominant intellectual developmental disorder 70 (1); autosomal dominant intellectual developmental disorder 71 with behavioral abnormalities (1); autosomal dominant intellectual developmental disorder 72 (1); autosomal dominant intellectual developmental disorder 73 (1); autosomal dominant intellectual developmental disorder 74 (2); autosomal dominant intellectual developmental disorder 75 (1); autosomal dominant intellectual developmental disorder type FRA12A (2); autosomal dominant intellectual developmental disorder 60 with seizures (2); intellectual developmental disorder with dysmorphic facies and behavioral abnormalities (2); neurodevelopmental disorder with or without autism or seizures (2); neurodevelopmental disorder with speech delay, movement abnormalities, and seizures (1); intellectual developmental disorder with seizures and dysmorphic facies (1); autosomal dominant intellectual developmental disorder 1 (1); autosomal dominant intellectual developmental disorder 3 (1); autosomal dominant intellectual developmental disorder 5 (2); autosomal dominant intellectual developmental disorder 6 (2); autosomal dominant intellectual developmental disorder 7 (2); autosomal dominant neurodevelopmental disorder with or without hyperkinetic movements and seizures (2); NESCAV syndrome (2); autosomal dominant intellectual developmental disorder 10 (2); autosomal dominant intellectual developmental disorder 11 (1); Schuurs-Hoeijmakers syndrome (1); GAND syndrome (1); autosomal dominant intellectual developmental disorder 19 (2); neurodevelopmental disorder with hypotonia, stereotypic hand movements, and impaired language (2); autosomal dominant intellectual developmental disorder 21 (1); autosomal dominant intellectual developmental disorder 22 (1); autosomal dominant intellectual developmental disorder 23 (1); Vulto-van Silfout-de Vries syndrome (1); Xia-Gibbs syndrome (1); autosomal dominant intellectual developmental disorder 26 (2); Coffin-Siris syndrome 9 (2); Helsmoortel-Van Der Aa syndrome (2); autosomal dominant intellectual developmental disorder 29 (1); autosomal dominant intellectual developmental disorder 30 (1); autosomal dominant intellectual developmental disorder 31 (2); Arboleda-Tham syndrome (1); autosomal dominant intellectual developmental disorder 33 (2); autosomal dominant intellectual developmental disorder 34 (2); autosomal dominant intellectual developmental disorder 35 (1); autosomal dominant intellectual developmental disorder 36 (1); White-Sutton syndrome (2); autosomal dominant intellectual developmental disorder 38 (1); autosomal dominant intellectual developmental disorder 39 (2); autosomal dominant intellectual developmental disorder 41 (2)
